Organism: Mus musculus
Source: RegNetwork

Targets (3):
- Yy1 (YY1 transcription factor)
- Mex3c (mex3 RNA binding family member C)
- Zic1 (zinc finger protein of the cerebellum 1)

Regulator: mmu-let-7d-3p
